Organism: Bos taurus
Source: Gene Ontology annotations
Aspect: biological process
Evidence codes: IBA biological aspect of ancestor; IEA electronic annotation

Genes annotated directly (2):
- SHPK (sedoheptulokinase): involved in, IBA; IEA
- MYO18A (myosin XVIIIA): involved in, IEA

Further genes annotated to more specific terms (20):
- NR1H3 (nuclear receptor subfamily 1 group H member 3)
- NR1D1 (nuclear receptor subfamily 1 group D member 1)
- CALHM2 (calcium homeostasis modulator family member 2)
- IL13 (interleukin 13)
- CD200 (CD200 molecule)
- LBP (lipopolysaccharide binding protein)
- TNIP2 (TNFAIP3 interacting protein 2)
- WNT5A (Wnt family member 5A)
- TLR6 (toll like receptor 6)
- LOC514978 (lipopolysaccharide-binding protein)
- IL33R (interleukin 33 receptor)
- THBS1 (thrombospondin 1)
- LDLR (low density lipoprotein receptor)
- TREM2 (triggering receptor expressed on myeloid cells 2)
- BPI (bactericidal permeability increasing protein)
- GRN (granulin precursor)
- VSIG4 (V-set and immunoglobulin domain containing 4)
- CEBPA (CCAAT enhancer binding protein alpha)
- LRFN5 (leucine rich repeat and fibronectin type III domain containing 5)
- FAM76B (family with sequence similarity 76 member B)

GO term: regulation of macrophage activation
Any process that modulates the frequency or rate of macrophage activation.
Identifier: GO:0043030
Synonyms: regulation of macrophage polarization
Parent terms: is a regulation of leukocyte activation
Regulates: regulates macrophage activation
Child terms with annotated genes: negative regulation of macrophage activation (9); positive regulation of macrophage activation (11); regulation of microglial cell activation (5)
